# therapy

Organism: Homo sapiens
Source: Harmonizome dataset GeneRIF Biological Term Annotations
Set type: biological term
Association: gene-biological term associations from literature-supported statements describing functions of genes
Measurement: association by literature curation

Genes (1318):
SOD2, BAG1, TAB2, EDNRA, KIF6, SLC25A13, CYP2C19, CD55, AK1, PIWIL1, ADAMTS13, MAP2K1, NPY, BUB1, PDGFB, COL3A1, ALDH1A1, BRF2, MECOM, PLAUR, FOXD3, TMSB10, HPSE, NR1D1, IL6R,
PPARA, AKT1, H2AX, ITGB3, BAX, ANK3, IL1RN, MIR22, FTL, IL16, ERBB3, L1CAM, PRL, SRD5A2, ATOH1, SSTR5, RUNX1, RND3, SHH, DUSP3, MALAT1, IST1, APOH, SIRT2, DEGS1,
IL33R, MX1, BMI1, TGFBR2, ABCC1, PIK3CA, MSTN, BAG3, ITGA1, ITGAV, PDK3, PRKX, GHR, HUWE1, FGFR3, LILRB4, NOP14, NLRP3, NOTCH1, CD28, EZH2, ANG, DEFT1P, CD80, CTSD,
GGH, GHRL, CSF3, BCAR1, TLR4, ITLN1, RGS16, PINX1, SPINK5, UBB, CD27, HBA1, LGALS3, ZFP36, NBN, ABCB1, OPTN, TLR9, AKR1C2, KLK6, CUZD1, CCDC6, MEG3, MFGE8, WNT5B,
CLDN18, DAXX, CST2, PTK2, DDAH1, SERPINA1, TUSC2, IDH2, DCN, MAPT, MIR221, HLA-E, NECTIN1, CYP3A5, MAPK3, DYNAP, CFL1, AQP2, CHIT1, TNFRSF1B, HSPB6, TTF1, FCGRT, PIK3CB, CCL21,
KRT5, ZYX, DMD, CYP2C9, F10, MSLN, COL1A1, SLC29A1, PSMD9, HNF1B, CD46, PRKAR1A, XAF1, ROBO1, CCR5, TRPS1, IFNL2, SEPTIN9, ASAH1, CHAT, RXRB, PML, ROS1, PRDM16, SCN5A,
TNFRSF11B, ABCB5, KIR2DL2, CD47, PTPN6, RRM2B, SERPINB5, IL10, TICAM1, PROX1, JAK3, AGER, PRODH, FHIT, SLC22A5, UGT1A9, FGFR2, TSHR, ASXL1, ADRB2, SLC3A1, NPM1, GNAI2, CKS1B, IL22RA1,
CSF1, MUC4, GATA3, CCL27, RHOB, XRCC2, ZBTB7A, PNN, CXCL13, MAPK14, GAB2, NFE2L2, TIMP1, C10orf90, BCL2L12, TXNRD1, MIR136, NEDD4, EIF2A, AOC3, CEBPD, PDX1, MIR196A2, ENTPD5, P2RX7,
C9orf72, JUNB, TG, SETBP1, CALCA, FCGR3A, ENO1, CDKN1C, THBD, CD4, INS, THPO, CYP19A1, NBAS, VDAC1, KDR, TRIM22, AURKA, SRC, KCNJ11, MIR34A, MIR92A1, TNFRSF10B, BGLAP, ABCA1,
PLCE1, RAD50, MYC, GAPDH, KLRD1, RHBDD1, WWOX, SERPINH1, HNF4A, LEPR, CLPTM1L, IGFBP5, F12, RTKN, TBL1XR1, MALT1, TPMT, MT2A, TNNI3, CTNNA3, CD69, HSP90AA1, PPFIA1, BCR, SLCO1B1,
CEACAM7, LPA, ANO1, ELAVL1, CYP2A6, MIR18A, SLC19A1, IFI27, RAPSN, KDM4B, NQO1, CD274, GP6, SLC5A5, LEP, EPCAM, CD19, TLR8, EIF2AK3, CD24, FLNA, EFNB2, KCNQ1, IL11RA, HDAC1,
HLA-G, CASR, RCHY1, PNLIP, NODAL, SOS2, LMO2, PTPN1, DHPS, BEST1, APOA5, ADRA1D, ITPA, NAGS, IL27, GALNT7, CEACAM5, AMH, PEA15, BAALC, ACVR2B, BIRC7, SFTPD, BGN, CCL23,
RTE1, SLC9A1, LGMN, IGF1, CFTR, MTSS1, HDAC2, ARRB1, ADH1B, IFNL1, EPO, TMTC2, IGF2BP3, LCN2, WFIKKN2, TET2, POU5F1, CYP2B6, PINK1, HLA-C, GNB3, NFKB1, IFNG, CST3, CASP3,
TRAF3, NOB1, PLA2G7, NR3C1, FAS, IGF1R, PTX3, SKP2, AGT, LAT2, PACSIN2, LGALS1, SLC7A11, AREG, RBL2, AICDA, HPGD, PLEKHA8, FCGR1BP, IL6, MIR99A, CDKN2A, CTAG1B, MIR378A, ATF4,
MTR, NES, SFRP4, PDE4A, HOXB13, MIR135A1, SLC28A1, ONECUT1, CD79A, CXCL10, UGT2B15, PKIB, SPHK2, NAGA, BRAF, PKD1, DNMT3A, IFNAR2, MIR181D, RECK, C4A, IL17A, AFP, SEC62, FTO,
CFH, STAT1, ANPEP, DOK7, TERT, CFLAR, NCOR1, FLT1, IL7, MIR137, ANXA1, IFNB1, XRCC6, IGFBP2, TGFBR3, PIAS1, SCNN1A, UGT2B17, RUNX2, CD34, TFF1, MIR122, TNPO3, SCN3B, FGF2,
IMPDH2, ASAP1, GRB7, GZMB, FLT3, KLK3, CNKSR1, IL1B, KLF10, MIR200A, TFPI2, VCP, DCLK1, BIRC3, IL21R, TUBB3, GBX2, PTGES3, AHI1, MAGEA4, ELANE, TLR3, DACH1, EGR1, GLA,
STAT3, PAPPA, ILK, KLF13, MMP14, LDLR, CYP2E1, RPGR, AGTR1, MDK, TXNIP, CHRNA5, ALAD, TLN1, IDH1, F8, SLC18A2, KMT2A, MAT1A, PLK2, ACVRL1, COQ10A, MEN1, ESR1, FOXC2,
APOB, AR, FN1, NEWENTRY, CDKN1A, GCG, ALPP, CDA, EPHA2, CXADR, ADORA1, FNDC5, WNT16, JAK1, SERPINA12, SCGB1A1, EPHB4, EPAS1, MMD, PI4KA, IGHE, NPC1, PTAFR, GFI1, ADORA3,
DYNLRB1, MYO7A, RAD17, USP39, MIR148A, ANGPT1, BCL2L11, RELB, TPP1, MC1R, IL17F, GSTT1, BRCA1, KCNH2, PPM1D, TFPI, ABCC8, ZEB1, IER3, ADRA2A, AGTR2, ADD1, FZD8, VWF, NRG1,
CCN2, TBX2, DIRAS3, BMP5, TLR2, RPS6, MITF, F2, PDGFRA, INHBB, SNAI1, PKM, GABRA1, LRP5, ULBP2, NRP1, RHOA, CSF2, MSRA, ICAM1, MMP11, TEK, CADM1, TPP2, S1PR1,
AIF1, SYK, CD22, FGF23, JAK2, RPS4X, CASQ2, STS, HDAC7, ADIPOQ, MIR33B, CXCL14, PTPN22, MEFV, XBP1, KLF6, SMAD9, TDP1, MIR145, MLC1, S100P, IL17RA, MC2R, MIR26B, HNF1A,
SMPD1, CTH, RETN, LPL, TRAF1, YBX1, TP63, IL5, DDR1, SUV39H1, MIR429, IL12B, RNF2, FASLG, SOX21, NDC80, CEP290, ODC1, ROR1, CCL24, IL33, PTGS2, SMAD1, FCGR1A, MTHFR,
WIF1, PIM2, IGFALS, CDKN1B, HMGN5, MIR200B, PTK6, PTEN, BARD1, BLK, SLC25A28, DKK3, SATB1, PLK1, HTRA1, HVCN1, ITPR3, SLC8A1, CARM1, PTP4A3, PDGFRB, CLDN3, BSG, SMAD4, CCL5,
IL4, ERG, INSR, CRP, RASSF1, FOXP3, TNFRSF8, TP53, CETP, UGT1A1, COL18A1, VEGFC, NPPB, CYP17A1, HSPA4, HPRT1, LYZ, TP73, PAK1, ABCG8, CX3CR1, RIPK4, SPP1, GSK3B, E2F1,
ST14, NUPR1, ULK1, CYP1A1, CCNB1, SMAD5, MIR155, FOXO1, GNAS, PTPRA, CCNE1, SEMG2, HLA-A, TNFRSF10A, TXNDC8, KPNA2, IRGM, MFN2, PGR, MDM2, IL15, GPC5, ING2, FPGS, RAF1,
SCG2, EFNA1, CAPN10, MMP2, IL17RB, ALOX12, TPO, GNRHR2, HSPA9, PPP1CB, STMN1, ABCC2, CYP3A4, RAC1, OPRK1, UGT2B7, GUCY2D, PARP1, FGFR1, B2M, PTMA, CCL26, PTGDR, FABP3, MIR195,
NAT2, IQCB1, CSNK2A1, HBB, IRS2, DLC1, ATP7A, COL1A2, IFNAR1, MUC1, ROBO4, MMP8, MIR34C, TCN2, COMT, CTLA4, SLC67A1, TSPO, ATP5PF, CCR2, MIR27B, NPAT, CCL3, FST, KIR2DL5A,
NANOG, MIF, FGFR4, NEFL, IFNL3, NTRK2, SMARCAL1, IGFBP4, ZAP70, HMGA1, P2RY12, ADM, POU2F1, IGFBP7, DNASE1, ERCC2, SERPINE1, EPHA3, LMTK3, FOXO3, GDNF, XIAP, CDC25B, VKORC1, ARSA,
ACE2, PAK6, DRD2, IGF2-AS, MET, HMGB1, FUCA2, SLC26A4, FGA, SLCO1C1, NEU1, ITGA3, OGG1, SLC22A1, S100A9, TRAF6, GALNT2, CD36, SELP, IRF1, CTCFL, MIR146A, MTRR, APP, MIR30C1,
SETMAR, GRP, RHEB, LRRC15, SPHK1, CAVIN3, HIF1A, SLC7A5, NFKB2, CRLF2, CDX2, MYD88, BCL2L1, SKAP1, VPS4B, CCL11, TSC2, VDR, MIR206, CTNNA1, TFRC, MIRLET7C, YWHAZ, MPL, RNASE3,
MIR33A, KIR2DS4, UCP2, MPO, SFN, IGFBP3, GDF2, CNR1, EBAG9, MIR27A, GLS, CHGA, CD59, PRKAB1, KLK4, TK1, ARSB, SLCO2B1, RRM2, KIF2C, VCAM1, FURIN, NOD2, HSPB1, ATM,
CTSS, HOXA9, GPT, KIR3DL1, EIF3C, SYNM, SRXN1, PLXDC1, IL1RAP, PDCD4, POLQ, NUCB2, KRT19, CD33, DPP4, MMP1, JUN, SLC12A3, STAG1, MTAP, MIR203A, FBXW7, CREB1, BTRC, VASH1,
AKT2, HSD11B1, MAPK1, BNIP3, FGF1, C1QA, RPE65, GATA1, LAMP2, USP22, DYSF, FOLR1, IL2, PPARG, B4GALT5, CCND1, CX3CL1, DEFA4, SIAH2, PPARGC1A, OGT, S100A6, TFR2, TNFRSF6B, RB1,
REV3L, ROCK1, HSD17B1, ADAM17, MIR10B, LGR5, CYP2D6, MMP13, MIR143, NDRG2, HTR3A, RUNX1T1, EIF2S1, ITGB1, PIM1, RAB1A, CYP2W1, IFN1@, GSTM1, PPP2R2A, RPL36A, MST1R, FIP1L1, GLUL, EP300,
VHL, MSH6, SEMG1, MIR182, NR4A2, SALL4, APEX1, PTGS1, FGG, PON1, CDC42, ST2, IL22, TPCN1, HLA-DQA1, CLDN10, PTPRU, ETS1, NEK6, PRAME, EGFR, TPCN2, TMTC1, BMPR2, ETS2,
ITGB2, PTHLH, PSMB9, TGFA, CAP1, CHEK2, UBC, MIR135A2, F9, TACC3, H19, CDO1, EPHA10, YAP1, NFKBIA, ADRB1, SLC6A3, SLC35F6, AAAS, TNFSF10, CCL2, TNFSF13, UMOD, POLB, JAG1,
CXCL12, FRAT1, GSTP1, PTOV1, TNFSF11, MIR223, NEU3, MIR26A1, DDX1, MIR191, MBD2, PBXIP1, PCSK9, SEPTIN2, TKTL1, HOMER1, ATRX, CD160, TRPA1, CYP21A2, FOXA2, MKI67, PRRG2, CLU, MID1,
ADORA2A, GJA1, SRD5A1, RUVBL1, ARMS2, MERTK, CD40LG, SLC6A4, ETV6, GIPR, TLR7, STK11, EIF2AK2, IGF2R, XRCC3, IAPP, F13B, SULF1, BIRC5, SLC22A16, F3, IL7R, ABCG2, BTK, CEACAM1,
NUP214, STAT6, KITLG, SEPHS1, MACC1, SYNPO, ALKBH2, CPT2, MCL1, GNLY, DICER1, IL24, OGA, HP, PROC, SOCS3, SMN2, RAD52, TPD52, TNFSF13B, CXCL8, SFR1, YPEL5, CD209, FILIP1L,
KLK1, CES1, CXCR4, SCNN1B, TNNT2, IL18, GNB1L, SLC2A1, FCGR2A, DNMT1, CCNG1, RIN1, SHBG, PECAM1, CHEK1, FCN1, CA9, CCDC88A, RXRG, SF3B1, GSN, FBXL17, ESR2, CASP8, OGFR,
BDNF, SUMO1, CCN1, TIMP3, RBP4, ENHO, MGMT, CFB, ARRDC3, F2R, PDPN, UBE2C, LMO1, HEXB, F13A1, PTPRO, GOLM1, RHOC, IL21, AIMP1, MIR21, WT1, CDK4, HLA-DQB1, SUMF1,
MYCN, HOXA1, IL1A, SNAI2, PARK7, AKR1C3, MAP1LC3B, GDF15, SOD1, COL4A3, ADH1C, HLA-B, NTRK1, HCFC1, PSCA, SIRT7, TBK1, MUC16, PPP1R13L, LDHA, SOCS2, NOS3, BAK1, SLC8A3, RBPMS2,
EGF, IL12A, WNT1, INHA, BRCA2, HAMP, DCK, TNK2, TNF, CDH1, RRM1, PLA2G2A, LYNX1, PTPRC, GPR119, KPNB1, GPER1, CKM, NCOA3, ANGPTL3, SCGB2A2, SORT1, APOA1, MDC1, ARSD,
EZR, LMNA, SPINK1, S100A4, NCK1, SIRT1, RGS4, NF1, BAP1, HMMR, BMP2, S100A12, SCN8A, HSPA1A, HINT2, CENPA, CD44, MIR100, LIPC, MIR222, MTOR, SHOX, RAD23B, ANGPT2, NOTCH3,
RLN1, CUL1, KLF4, DLL4, CD38, PCNA, STAT5A, MMP7, LAMP1, C3, ERBB2, PALB2, FLT4, CTNNB1, IFNA1, CRKL, ALOX15, KRAS, PRNP, FOXM1, SSTR4, EIF4H, EPHA1, SGCE, GPR87,
TGFB1, PIM3, HBEGF, DIO2, DUSP1, TBX5, SLCO1B3, TERC, TYMS, MIR370, ACE, ABCC3, MADD, RPS3, TP53BP2, PROM1, ITGB4, CR1, TOP2A, PYCARD, PLAU, WNT3A, MIR23B, NPHS1, REG3A,
CDC25A, KIT, EIF4EBP1, MS4A1, NGFR, MAPK7, MIR1-1, TWIST1, NPC1L1, ITGAM, HRAS, HTR2A, BCL2, XRCC1, MMP9, SSTR2, THBS1, DHFR, SLC11A2, GOLM2, CD52, ADAM22, ERCC1, CXCR3, MIR150,
RELA, ATF3, HSPA5, ANGPTL4, SLC22A4, SP1, SOX2, SLC5A8, KLRC1, RET, TPX2, SOCS1, MIR107, EREG, SLC7A1, MIEN1, MIR200C, SMUG1, SERPINF1, TFAP2A, HGF, ENG, ACTA2, PDCD1, SULT1A1,
RAC3, IGF2, KIR2DS2, IL2RA, HTT, KRT18, VEGFA, LTBP1, PRKCD, CDKN2B-AS1, PTGDR2, POMP, ABCG5, AURKB, HSPD1, DRAM1, FAAH, WFDC2, NQO2, ALK, FOLH1, PRDM1, STRA6, APOE, CKB,
MMP19, CHRM4, ABCC4, HLA-DRB1, UGT1A8, NRAS, CXCL9, IFNL4, HMOX1, NEU4, PPP1R1B, TNFRSF11A, RPS6KB1, GLCCI1, COL10A1, TRAPPC9, CHRNA2, PARP14, DNMT3B, TRIM5, C4B, CYP1B1, RNASEL, EDN1, TMEM45A,
CD14, CAV1, IL23R, PIK3CD, GGPS1, CPS1, TPH1, CHI3L1, IRF5, TYMP, GH1, BCL2A1, APC, NTRK3, S100A2, GC, CD40, NR1I2, OPRM1, EFNA2, WEE1, TNFRSF9, USP18, DKK1, GCH1,
GRN, EML4, CHRM2, NEFH, UGT2B10, TRPV1, CAMP, FSTL3, MIR199A1, ORM1, PLCG2, RBCK1, CYP4F2, MIR140, DIABLO, SFRP5, CXCL3, ABL1
